Set: ITCH-AS1
Species: Homo sapiens
Database: Enrichr library lncHUB lncRNA Co-Expression
Set type: genes whose expression correlates most with the named gene across public RNA-seq samples
Resource: https://amp.pharm.mssm.edu/lnchub/

Genes (100):
- ATXN3 (ataxin 3)
- MPHOSPH9 (M-phase phosphoprotein 9)
- CRLF3 (cytokine receptor like factor 3)
- ANKRD36B (ankyrin repeat domain 36B)
- KMT2A (lysine methyltransferase 2A)
- CCDC200 (coiled-coil domain containing 200)
- ZNF124 (zinc finger protein 124)
- BAZ2B (bromodomain adjacent to zinc finger domain 2B)
- SPDYE16 (speedy/RINGO cell cycle regulator family member E16)
- ITGA4 (integrin subunit alpha 4)
- ANKAR (ankyrin and armadillo repeat containing)
- GCNT7 (glucosaminyl (N-acetyl) transferase family member 7)
- SHPRH (SNF2 histone linker PHD RING helicase)
- ZNF852 (zinc finger protein 852)
- TAS2R20 (taste 2 receptor member 20)
- INO80D (INO80 complex subunit D)
- MACROH2A1 (macroH2A.1 histone)
- SPDYE5 (speedy/RINGO cell cycle regulator family member E5)
- HELB (DNA helicase B)
- CD160 (CD160 molecule)
- PHIP (PHIP subunit of CUL4-Ring ligase complex)
- ARID1B (AT-rich interaction domain 1B)
- SUMO4 (small ubiquitin like modifier 4)
- BIRC6 (baculoviral IAP repeat containing 6)
- NPIPB9 (nuclear pore complex interacting protein family member B9)
- NUTM2G (NUT family member 2G)
- ADGRE2 (adhesion G protein-coupled receptor E2)
- SPDYE21 (speedy/RINGO cell cycle regulator family member E21)
- EBLN2 (endogenous Bornavirus like nucleoprotein 2)
- ZMYM6 (zinc finger MYM-type containing 6)
- ZNF26 (zinc finger protein 26)
- TAS2R50 (taste 2 receptor member 50)
- RBM15 (RNA binding motif protein 15)
- TAS2R13 (taste 2 receptor member 13)
- ANKRD36 (ankyrin repeat domain 36)
- AGO3 (argonaute RISC catalytic component 3)
- NKTR (natural killer cell triggering receptor)
- RSKR (ribosomal protein S6 kinase related)
- TAS2R19 (taste 2 receptor member 19)
- MIS18BP1 (MIS18 binding protein 1)
- ZNF66 (zinc finger protein 66)
- NPIPB6 (nuclear pore complex interacting protein family member B6)
- SPDYE6 (speedy/RINGO cell cycle regulator family member E6)
- TAS2R30 (taste 2 receptor member 30)
- OCLM
- AGO4 (argonaute RISC component 4)
- TAS2R43 (taste 2 receptor member 43)
- TEC (tec protein tyrosine kinase)
- HELZ (helicase with zinc finger)
- GAPT (GRB2 binding adaptor protein, transmembrane)
- SPDYE1 (speedy/RINGO cell cycle regulator family member E1)
- POU2F1 (POU class 2 homeobox 1)
- TAS2R46 (taste 2 receptor member 46)
- TYW5 (tRNA-yW synthesizing protein 5)
- MGA (MAX dimerization protein MGA)
- FAM186B (family with sequence similarity 186 member B)
- LCOR (ligand dependent nuclear receptor corepressor)
- CNTRL (centriolin)
- ZNF81 (zinc finger protein 81)
- TNRC6B (trinucleotide repeat containing adaptor 6B)
- S100Z (S100 calcium binding protein Z)
- TMPPE (transmembrane protein with metallophosphoesterase domain)
- DCLRE1C (DNA cross-link repair 1C)
- ARL17A (ARF like GTPase 17A)
- ZNF141 (zinc finger protein 141)
- ATAD2B (ATPase family AAA domain containing 2B)
- ZNF518A (zinc finger protein 518A)
- ATG16L2 (autophagy related 16 like 2)
- TET2 (tet methylcytosine dioxygenase 2)
- SPN (sialophorin)
- ABHD18 (abhydrolase domain containing 18)
- ZNF460 (zinc finger protein 460)
- RPA4 (replication protein A4)
- NPIPB8 (nuclear pore complex interacting protein family member B8)
- SMG1 (SMG1 nonsense mediated mRNA decay associated PI3K related kinase)
- ZNF169 (zinc finger protein 169)
- NPIPB5 (nuclear pore complex interacting protein family member B5)
- PIKFYVE (phosphoinositide kinase, FYVE-type zinc finger containing)
- ZNF207 (zinc finger protein 207)
- TSSK4 (testis specific serine kinase 4)
- SPDYE9 (speedy/RINGO cell cycle regulator family member E9)
- VPS13C (vacuolar protein sorting 13 homolog C)
- LRRC37A2 (leucine rich repeat containing 37 member A2)
- SPDYE2B (speedy/RINGO cell cycle regulator family member E2B)
- USP15 (ubiquitin specific peptidase 15)
- ARRDC5 (arrestin domain containing 5)
- ANKRD61 (ankyrin repeat domain 61)
- BTBD18 (BTB domain containing 18)
- POU5F2 (POU domain class 5, transcription factor 2)
- LRRC37A (leucine rich repeat containing 37A)
- GAB3 (GRB2 associated binding protein 3)
- SPDYE2 (speedy/RINGO cell cycle regulator family member E2)
- SLC60A2 (solute carrier family 60 member 2)
- OGT (O-linked N-acetylglucosamine (GlcNAc) transferase)
- RGS18 (regulator of G protein signaling 18)
- ZNF808 (zinc finger protein 808)
- SPDYE8 (speedy/RINGO cell cycle regulator family member E8)
- ARL17B (ARF like GTPase 17B)
- ATAD5 (ATPase family AAA domain containing 5)
- RC3H1 (ring finger and CCCH-type domains 1)
